Organism: Macaca mulatta
Source: Gene Ontology annotations
Aspect: molecular function
Evidence codes: IBA biological aspect of ancestor; IEA electronic annotation

Genes annotated directly (2):
- SLC6A14 (solute carrier family 6 member 14): enables, IBA; IEA
- SLC6A15 (solute carrier family 6 member 15): enables, IEA

GO term: branched-chain amino acid:sodium symporter activity
Enables the transfer of a solute or solutes from one side of a membrane to the other according to the reaction: branched-chain amino acid(out) + cation(out) = branched-chain amino acid(in) + cation(in).
Identifier: GO:0015657
Parent terms: is a organic acid:sodium symporter activity; is a branched-chain amino acid transmembrane transporter activity
